# Birk-Barel syndrome

Organism: Xenopus tropicalis
Source: Alliance of Genome Resources disease annotations
Evidence codes: IEA electronic annotation

A syndrome that is characterized by intellectual disability, hypotonia, hyperactivity and facies, has material basis in heterozygous mutation in the KCNK9 gene on chromosome 8q24.

Associated genes (1):
- kcnk9 (potassium channel, two pore domain subfamily K, member 9): implicated via orthology, IEA based on KCNK9 (Hsa)

Identifier: DOID:0050675
Synonyms: BIBARS; Birk-Barel intellectual disability dysmorphism syndrome; Birk-Barel mental retardation dysmorphism syndrome; KCNK9-RELATED CONDITION; mental retardation with hypotonia and facial dysmorphism
Parent terms: is a autosomal dominant disease; is a intellectual disability; is a syndrome; is a Muscle Hypotonia; is a Craniofacial Abnormalities
